Organism: Homo sapiens
Source: Enrichr library InterPro Domains 2019
Set type: genes whose proteins contain a domain or belong to a family
Resource: https://www.ebi.ac.uk/interpro/

Genes (13):
- SPATA31E1 (SPATA31 subfamily E member 1)
- SPATA31D3 (SPATA31 subfamily D member 3)
- SPATA31C2 (SPATA31 subfamily C member 2)
- SPATA31A7 (SPATA31 subfamily A member 7)
- SPATA31A6 (SPATA31 subfamily A member 6)
- SPATA31A5 (SPATA31 subfamily A member 5)
- SPATA31D1 (SPATA31 subfamily D member 1)
- SPATA31F2P (SPATA31 subfamily F member 2, pseudogene)
- SPATA31F1 (SPATA31 subfamily F member 1)
- SPATA31C1 (SPATA31 subfamily C member 1)
- SPATA31D4 (SPATA31 subfamily D member 4)
- SPATA31A1 (SPATA31 subfamily A member 1)
- SPATA31A3 (SPATA31 subfamily A member 3)

Gene set: SPATA31/FAM205
